Compound: GW621970X
Species: Homo sapiens
Database: Probes & Drugs

Targets (9):
- ACAD8 (acyl-CoA dehydrogenase family member 8): inhibitor; biochemical pActivity 5.63
- CSNK2A2 (casein kinase 2 alpha 2): inhibitor; biochemical pActivity 5.7
- DYRK1A (dual specificity tyrosine phosphorylation regulated kinase 1A): inhibitor; biochemical pActivity 5.78
- FLT1 (fms related receptor tyrosine kinase 1): cellular pActivity 6.46
- FLT4 (fms related receptor tyrosine kinase 4): inhibitor; biochemical pActivity 6.24
- KDR (kinase insert domain receptor): biochemical pActivity 7.03
- KIT (KIT proto-oncogene, receptor tyrosine kinase): inhibitor
- PDGFRB (platelet derived growth factor receptor beta): inhibitor; biochemical pActivity 5.71
- YES1 (YES proto-oncogene 1, Src family tyrosine kinase): inhibitor
